Organism: Homo sapiens
Source: ChEA3 tissue library, urinary
Content: genes co-expressed with the factor in samples of this tissue

Co-expressed genes (300):
RP11-23J9.7, MRPL35P3, MRPS31P4, GLUD1P3, CCDC192, GPR79P, RFPL1, TEX21P, RP11-382B18.5, PARP4P3, RP11-402G3.3, AC005779.2, OR52H2P, FAM238A, PHF24, PFN1P6, CTC-295J13.3, RP11-508N22.9, PPP1R2P1, CTD-2313N18.7, ULK4P2, RP11-403P17.5, HCG27, RP11-402G3.5, BMS1P21,
DEFB109B, ENPP7P1, PFN1P4, RP11-77K12.5, AC016582.2, ZNF705A, AC010547.9, TRGV2, LGALS9DP, RP11-505K9.4, DEFB109D, LA16C-306E5.2, RPSAP41, RP11-506K19.1, MIPEPP3, AC243587.1, HMGN2P5, RP4-777O23.3, RP11-303G3.6, BMS1P4, HSFY2, RP11-69H7.2, ZNF705EP, SIGLEC22P, ANTXRLP1,
IDSP1, TBC1D26, ADAM21, H3P4, AP002884.2, RP11-98L12.2, AC131097.4, RP13-33H18.1, ADAM20P1, PFN1P3, RPL23AP53, SMURF2P1, TSTD3P, ZNF512, RP4-614O4.11, FAM86HP, HCG22, RP11-55J15.2, RP11-236F9.2, SPTLC1P1, PKD1L3, MISFA, RP11-123K3.4, RAB40A, GOLGA8M,
RP11-369J21.13, CEP164P1, IFITM4P, RP11-404P21.9, TDH, FAM187B2P, ULK4P1, TRGV1, WASHC2FP, GS1-259H13.13, PARGP1, CTD-2285G11.1, PFN1P8, BMS1P7, ZBTB32, XX-FW81066F1.2, AGAP10P, ARSLP1, RP11-756A22.7, RP11-403I13.9, RP1-37E16.12, MICE, RP1-302G2.5, KLRA1P, SRP54-AS1,
TAS2R12P, PGBD4P3, RP5-937E21.8, RP11-795F19.5, AC130709.1, LINC00674, RP11-474N8.9, NKAPP1, RP11-266K4.1, RP11-697N18.3, TRBV27, INHCAP, RP11-472I20.5, PTCHD3P1, RP11-885B4.2, AC023908.1, RP11-1221G12.2, RP11-1223D19.2, RP11-403F21.4, RP11-193F5.4, GLUD1P2, RP11-407P15.1, CTXN2, TEX12, MBL1P,
DEFB109A, OR7E12P, AC018804.6, RP11-586K12.13, CCL27, RP11-343C2.9, CH17-13I23.3, AC055876.1, FAM90A2P, RP11-81A22.5, ZNF550, MRPS31P5, RP11-763B22.3, OR5BK1P, SYNJ2BP-COX16, RP11-12A20.11, BLID, RPS4XP16, FAM86FP, FAM90A1, RP11-848G14.2, ATE1OSP, RP11-295P9.13, RP11-113D6.10, ANOS2P,
ZFP90, AF011889.5, RSU1P3, RP11-529I21.2, TRGV5, SPDYE18, RP11-727A23.8, PIK3R6, RP11-27I1.4, SUGT1P1, SLC30A5, REP15, TPTE2P3, TSSK1B, RP3-465N24.5, RP11-301M17.1, NUP210P3, AC092835.2, STRIP1, ALX3, AC007272.3, RP11-145E5.5, RP11-903H12.5, RP11-403I13.4, RP11-231C14.6,
KIZ, RPL23AP34, YTHDF3, SIGLEC16, PGA5, RPS10P2, RP11-244K5.6, PARG, WASHC2EP, RP11-84A14.6, RP11-15B24.3, BEND3P3, OR5AH1P, RP11-96L14.7, RP11-340E6.1, RRN3P2, RP11-643G16.4, RP11-58C22.1, AC090958.5, ZCCHC18, SERHL2, RP11-672F9.1, CTD-2207L17.1, SVIL2P, RP11-574K11.31,
RP11-727A23.1, MBL3P, PPP1R2, AC213203.1, MYOT, RP3-370M22.8, VPS11, OR52V1P, ZNF57, CHRNB2, CHMP4A, RP11-157L3.6, ANG, AC027682.1, BMS1P12, RP11-23J9.6, INCA1, RNASE4, EIF4ENIF1, TRGV3, CSAG2, RPL23AP51, KCNK4, HMGN2P28, SHISA6,
RP11-73B2.6, CCDC150P1, OR2A1, CYP2G1P, RP11-119D9.4, CR848007.2, BTNL10P, RP11-844P9.2, AGAP13P, UBE2L2, OR2C3, BBOF1, KRTAP5-2, RP11-274B21.13, HLA-J, RPL23AP1, RP11-342A23.1, SERGEF, RP11-458D21.5, RPS21P4, RNASE3, XXBAC-BPG181B23.6, RP11-453E17.3, AL365273.1, UBXN8,
C3orf80, CSPG4P5, ZNF596, CHRM1, RAB40AL, RP11-464D20.2, PRSS51, RP11-192N10.2, TIRAP, IFNWP19, GCSHP3, RP11-134G8.6, SERTM2, FAM91A3P, LMO7DN, NPIPB1P, BMS1P3, CTD-2666L21.1, VXN, CCDC180, EEF1DP7, RP11-15H20.8, RP11-89K11.1, CC2D2B, PTMAP4,
POM121L9P, AC004381.8, ZNRF2P2, RP11-529H20.3, GJA9, OR8T1P, C3orf86P, TRGV4, VIPR2, AC093642.5, RP5-1173I20.1, C14orf180, RP11-478C6.2, AC009120.3, AC005154.7, AC129778.2, NPPA, NKX6-2, ZNF137P, IGHE, AP003419.11, DCP1A, ACYP2, CSNK1G1, ABCB4

Transcription factor: ZNF23 (zinc finger protein 23)
